Gene list: CXCR chemokine receptor binding
Species: Homo sapiens
Database: Harmonizome dataset GO Molecular Function Annotations 2025
Description: Interacting selectively and non-covalently with a chemokine receptor in the CXCR family. (Gene Ontology, GO_0045236)
Link: http://amigo.geneontology.org/amigo/term/GO:0045236
Set type: molecular function
Association: gene-molecular function associations from curated gene annotations
Measurement: association by literature curation

Genes (16):
CXCL6, CCL27, CXCL11, CXCL5, CXCL12, CXCL9, YARS1, CCL28, PF4V1, ITCH, PPBP, TFF2, CXCL10, PF4, CXCL8, CXCL13
